Organism: Homo sapiens
Source: Harmonizome dataset GeneRIF Biological Term Annotations
Set type: biological term
Association: gene-biological term associations from literature-supported statements describing functions of genes
Measurement: association by literature curation

Genes (59):
ABCB1, ABCC2, ABCG2, AGTR1, ANXA4, ATM, ATOX1, ATP5F1B, ATP7A, ATP7B, BAG1, BIRC3, BRCA1, CA9, CDKN1C, CHEK2, CYP1A1, E2F7, EIF3J, ENG, EPAS1, ERBB2, ERCC1, ERCC2, FAS,
FASLG, FGF13, GET3, HIF1A, HLA-G, HSPD1, IL6, IRF1, LTB4R2, MLH1, MMS19, MSH3, MSLN, MUC16, NCOA3, NFE2L2, NR4A1, PARP1, PKM, RAD52, RRM1, SERPINB3, SLC22A2, SLC31A1, SLC31A2,
TNFAIP8, TP53, TP63, TXNIP, VCAN, VEGFA, WFDC2, WRN, XRCC1

Gene set: platinum
A nickel group element atom that has formula Pt. (Chemical Entities of Biological Interest Ontology, CHEBI_33364)
